Set: Endocrine cell:Embryonic Stem Cell
Species: Homo sapiens
Database: Enrichr library CellMarker Augmented 2021
Set type: marker genes of a cell type
Resource: http://biocc.hrbmu.edu.cn/CellMarker/

Genes (98):
ARHGEF34P ARHGEF35 ARHGEF5 B3GALT5 B3GNT5 B3GNT7 C1orf210 C2CD2 C6orf132 CBLC CD200 CDC50B CDCP1 CDH1 CDH11 CDH3 CLIC6 COL17A1 COL1A2 CPXM2 CTAGE4 CYB5R2 CYYR1 DPYSL3 DRC11
DUOX1 DUOX2 EFS EGFL6 EHF ESRP1 EVC2 F3 FBLIM1 FMOD FUT2 FUT3 GPRIN2 GRHL2 HEPH HS3ST1 IL20RA IRF6 ITGB8 KDR KLK10 L1TD1 LAD1 LAMC2 LIPG
LRRK1 MACC1 MALL MAPK13 MDFI MUC4 MXRA5 MYL9 NDN NSUN7 OR2A7 OR2A9P PDLIM4 PLA2R1 POSTN PROM1 PRSS3 RAB25 RARRES1 SACK1F SCNN1A SEMA5A SHROOM4 SLC44A4 SLC52A3
SPINT1 SPINT2 TCN2 TEK THY1 TINAGL1 TMEM125 TMEM200A TMEM61 VWA2 VWA5A WFDC2 ZNF135 ZNF320 ZNF415 ZNF454 ZNF502 ZNF518B ZNF532 ZNF626 ZNF677 ZNF826P ZNF827
